Transcription factor: KDM2B (lysine demethylase 2B)
Species: Homo sapiens
Database: TransmiR v3, ChIP-seq

Level 1: binding at a predicted promoter (330):
hsa-let-7a-2, hsa-let-7a-3, hsa-let-7b, hsa-let-7f-2, hsa-mir-1-1, hsa-mir-100, hsa-mir-101-1, hsa-mir-10392, hsa-mir-10393, hsa-mir-10394, hsa-mir-10396a, hsa-mir-10396b, hsa-mir-10397, hsa-mir-10398, hsa-mir-10399, hsa-mir-10400, hsa-mir-10401, hsa-mir-10522, hsa-mir-10523, hsa-mir-10525, hsa-mir-10526, hsa-mir-10a, hsa-mir-11181, hsa-mir-11401, hsa-mir-1184-1,
hsa-mir-1184-2, hsa-mir-1184-3, hsa-mir-1199, hsa-mir-1205, hsa-mir-1206, hsa-mir-1207, hsa-mir-12114, hsa-mir-12115, hsa-mir-12116, hsa-mir-12119, hsa-mir-12121, hsa-mir-12122, hsa-mir-12124, hsa-mir-12125, hsa-mir-12127, hsa-mir-12128, hsa-mir-12129, hsa-mir-12130, hsa-mir-12132, hsa-mir-12133, hsa-mir-12135, hsa-mir-12136, hsa-mir-1225, hsa-mir-1234, hsa-mir-124-1,
hsa-mir-124-2, hsa-mir-1243, hsa-mir-126, hsa-mir-1264, hsa-mir-128-2, hsa-mir-1282, hsa-mir-1285-2, hsa-mir-1288, hsa-mir-1289-1, hsa-mir-129-2, hsa-mir-1298, hsa-mir-1302-10, hsa-mir-1302-2, hsa-mir-1302-3, hsa-mir-1302-9, hsa-mir-1303, hsa-mir-132, hsa-mir-133a-2, hsa-mir-135b, hsa-mir-137, hsa-mir-138-1, hsa-mir-146b, hsa-mir-1470, hsa-mir-1538, hsa-mir-181a-2,
hsa-mir-181b-2, hsa-mir-181c, hsa-mir-181d, hsa-mir-1843, hsa-mir-190a, hsa-mir-1911, hsa-mir-1912, hsa-mir-1915, hsa-mir-195, hsa-mir-196b, hsa-mir-197, hsa-mir-200a, hsa-mir-200b, hsa-mir-203b, hsa-mir-204, hsa-mir-21, hsa-mir-212, hsa-mir-219a-1, hsa-mir-219b, hsa-mir-2355, hsa-mir-2467, hsa-mir-2681, hsa-mir-2682, hsa-mir-3085, hsa-mir-3117,
hsa-mir-3124, hsa-mir-3134, hsa-mir-3143, hsa-mir-3145, hsa-mir-3166, hsa-mir-3167, hsa-mir-3174, hsa-mir-3180-1, hsa-mir-3180-2, hsa-mir-3180-3, hsa-mir-3180-4, hsa-mir-3180-5, hsa-mir-3184, hsa-mir-3185, hsa-mir-3186, hsa-mir-3187, hsa-mir-3188, hsa-mir-3190, hsa-mir-3192, hsa-mir-3195, hsa-mir-3197, hsa-mir-3198-2, hsa-mir-3199-1, hsa-mir-320b-1, hsa-mir-330,
hsa-mir-338, hsa-mir-342, hsa-mir-34a, hsa-mir-3529, hsa-mir-3619, hsa-mir-3622a, hsa-mir-3648-1, hsa-mir-3648-2, hsa-mir-3649, hsa-mir-3650, hsa-mir-3659, hsa-mir-3661, hsa-mir-3663, hsa-mir-3664, hsa-mir-3665, hsa-mir-3671, hsa-mir-3675, hsa-mir-3678, hsa-mir-3714, hsa-mir-378i, hsa-mir-383, hsa-mir-3908, hsa-mir-3913-1, hsa-mir-3913-2, hsa-mir-3915,
hsa-mir-3919, hsa-mir-3921, hsa-mir-3927, hsa-mir-3928, hsa-mir-3940, hsa-mir-4256, hsa-mir-4267, hsa-mir-4277, hsa-mir-429, hsa-mir-4304, hsa-mir-4310, hsa-mir-4316, hsa-mir-4322, hsa-mir-4425, hsa-mir-4440, hsa-mir-4441, hsa-mir-4442, hsa-mir-4446, hsa-mir-4457, hsa-mir-4464, hsa-mir-4466, hsa-mir-4473, hsa-mir-4474, hsa-mir-4477b, hsa-mir-448,
hsa-mir-4486, hsa-mir-4487, hsa-mir-4488, hsa-mir-4492, hsa-mir-4496, hsa-mir-4497, hsa-mir-4500, hsa-mir-4501, hsa-mir-4505, hsa-mir-4507, hsa-mir-4514, hsa-mir-4520-1, hsa-mir-4521, hsa-mir-4522, hsa-mir-4530, hsa-mir-4537, hsa-mir-4538, hsa-mir-4539, hsa-mir-455, hsa-mir-4638, hsa-mir-4656, hsa-mir-4660, hsa-mir-4674, hsa-mir-4677, hsa-mir-4678,
hsa-mir-4683, hsa-mir-4692, hsa-mir-4697, hsa-mir-4705, hsa-mir-4708, hsa-mir-4710, hsa-mir-4712, hsa-mir-4714, hsa-mir-4716, hsa-mir-4726, hsa-mir-4728, hsa-mir-4734, hsa-mir-4737, hsa-mir-4740, hsa-mir-4743, hsa-mir-4746, hsa-mir-4754, hsa-mir-4757, hsa-mir-4760, hsa-mir-4763, hsa-mir-4767, hsa-mir-4781, hsa-mir-4783, hsa-mir-4793, hsa-mir-4794,
hsa-mir-4796, hsa-mir-4801, hsa-mir-483, hsa-mir-490, hsa-mir-497, hsa-mir-5002, hsa-mir-505, hsa-mir-5087, hsa-mir-5093, hsa-mir-5186, hsa-mir-5188, hsa-mir-548ak, hsa-mir-548am, hsa-mir-548f-1, hsa-mir-548f-2, hsa-mir-548f-3, hsa-mir-548f-5, hsa-mir-548o, hsa-mir-548u, hsa-mir-548v, hsa-mir-563, hsa-mir-568, hsa-mir-5680, hsa-mir-5684, hsa-mir-5692c-2,
hsa-mir-5693, hsa-mir-5696, hsa-mir-5703, hsa-mir-5704, hsa-mir-5707, hsa-mir-5708, hsa-mir-571, hsa-mir-596, hsa-mir-598, hsa-mir-604, hsa-mir-606, hsa-mir-6068, hsa-mir-6073, hsa-mir-6077, hsa-mir-6080, hsa-mir-6083, hsa-mir-6089-1, hsa-mir-6090, hsa-mir-6129, hsa-mir-6131, hsa-mir-615, hsa-mir-616, hsa-mir-639, hsa-mir-642a, hsa-mir-642b,
hsa-mir-651, hsa-mir-6511a-2, hsa-mir-6529, hsa-mir-657, hsa-mir-661, hsa-mir-670, hsa-mir-6716, hsa-mir-6719, hsa-mir-6720, hsa-mir-6724-1, hsa-mir-6724-2, hsa-mir-6724-3, hsa-mir-6724-4, hsa-mir-6757, hsa-mir-6760, hsa-mir-6763, hsa-mir-6770-2, hsa-mir-6780b, hsa-mir-6788, hsa-mir-6791, hsa-mir-6798, hsa-mir-6859-2, hsa-mir-6872, hsa-mir-6886, hsa-mir-7-3,
hsa-mir-7112, hsa-mir-7153, hsa-mir-7155, hsa-mir-7160, hsa-mir-718, hsa-mir-764, hsa-mir-7703, hsa-mir-7845, hsa-mir-7846, hsa-mir-7847, hsa-mir-7848, hsa-mir-7973-2, hsa-mir-8065, hsa-mir-8067, hsa-mir-8076, hsa-mir-8078, hsa-mir-8082, hsa-mir-874, hsa-mir-9-1, hsa-mir-9-2, hsa-mir-9-3, hsa-mir-938, hsa-mir-942, hsa-mir-98, hsa-mir-9851,
hsa-mir-9898, hsa-mir-9899, hsa-mir-9903, hsa-mir-9983, hsa-mir-9986

Level 2: binding at a promoter supported by high-throughput data (890):
hsa-let-7a-1, hsa-let-7d, hsa-let-7e, hsa-let-7f-1, hsa-let-7g, hsa-let-7i, hsa-mir-101-2, hsa-mir-103a-1, hsa-mir-103a-2, hsa-mir-106b, hsa-mir-107, hsa-mir-10b, hsa-mir-1178, hsa-mir-1179, hsa-mir-1180, hsa-mir-1181, hsa-mir-1182, hsa-mir-1183, hsa-mir-1200, hsa-mir-1203, hsa-mir-1204, hsa-mir-1224, hsa-mir-1226, hsa-mir-1227, hsa-mir-1228,
hsa-mir-1229, hsa-mir-1231, hsa-mir-1233-1, hsa-mir-1233-2, hsa-mir-1236, hsa-mir-1237, hsa-mir-1238, hsa-mir-124-3, hsa-mir-1244-1, hsa-mir-1247, hsa-mir-1248, hsa-mir-1249, hsa-mir-1250, hsa-mir-1251, hsa-mir-1252, hsa-mir-1253, hsa-mir-1254-1, hsa-mir-1255a, hsa-mir-1255b-2, hsa-mir-1256, hsa-mir-1258, hsa-mir-125a, hsa-mir-125b-1, hsa-mir-1262, hsa-mir-1266,
hsa-mir-1267, hsa-mir-1268b, hsa-mir-1271, hsa-mir-1272, hsa-mir-1273a, hsa-mir-1273c, hsa-mir-1273d, hsa-mir-1273f, hsa-mir-1273g, hsa-mir-1273h, hsa-mir-1276, hsa-mir-1277, hsa-mir-1278, hsa-mir-128-1, hsa-mir-1281, hsa-mir-1284, hsa-mir-1285-1, hsa-mir-1286, hsa-mir-1287, hsa-mir-1289-2, hsa-mir-129-1, hsa-mir-1290, hsa-mir-1291, hsa-mir-1292, hsa-mir-1293,
hsa-mir-1294, hsa-mir-1296, hsa-mir-1301, hsa-mir-1302-11, hsa-mir-1302-4, hsa-mir-1302-5, hsa-mir-1304, hsa-mir-1305, hsa-mir-1306, hsa-mir-1307, hsa-mir-130a, hsa-mir-130b, hsa-mir-1322, hsa-mir-1343, hsa-mir-135a-2, hsa-mir-139, hsa-mir-140, hsa-mir-141, hsa-mir-1469, hsa-mir-146a, hsa-mir-147b, hsa-mir-148a, hsa-mir-149, hsa-mir-150, hsa-mir-151a,
hsa-mir-152, hsa-mir-153-1, hsa-mir-153-2, hsa-mir-1537, hsa-mir-1539, hsa-mir-155, hsa-mir-15a, hsa-mir-15b, hsa-mir-16-1, hsa-mir-16-2, hsa-mir-17, hsa-mir-1825, hsa-mir-185, hsa-mir-187, hsa-mir-188, hsa-mir-18a, hsa-mir-1908, hsa-mir-1909, hsa-mir-191, hsa-mir-1910, hsa-mir-1913, hsa-mir-1914, hsa-mir-193a, hsa-mir-193b, hsa-mir-196a-1,
hsa-mir-1976, hsa-mir-198, hsa-mir-199b, hsa-mir-19a, hsa-mir-19b-1, hsa-mir-200c, hsa-mir-203a, hsa-mir-20a, hsa-mir-210, hsa-mir-2110, hsa-mir-2116, hsa-mir-218-1, hsa-mir-218-2, hsa-mir-219a-2, hsa-mir-22, hsa-mir-224, hsa-mir-2276, hsa-mir-2277, hsa-mir-2278, hsa-mir-23a, hsa-mir-23b, hsa-mir-23c, hsa-mir-24-1, hsa-mir-24-2, hsa-mir-25,
hsa-mir-26a-1, hsa-mir-26a-2, hsa-mir-26b, hsa-mir-27a, hsa-mir-27b, hsa-mir-28, hsa-mir-2861, hsa-mir-2909, hsa-mir-29b-2, hsa-mir-29c, hsa-mir-301a, hsa-mir-301b, hsa-mir-3064, hsa-mir-30a, hsa-mir-30b, hsa-mir-30c-1, hsa-mir-30c-2, hsa-mir-30d, hsa-mir-30e, hsa-mir-31, hsa-mir-3115, hsa-mir-3116-1, hsa-mir-3120, hsa-mir-3121, hsa-mir-3122,
hsa-mir-3125, hsa-mir-3126, hsa-mir-3127, hsa-mir-3128, hsa-mir-3131, hsa-mir-3132, hsa-mir-3133, hsa-mir-3135a, hsa-mir-3136, hsa-mir-3137, hsa-mir-3138, hsa-mir-3139, hsa-mir-3140, hsa-mir-3142, hsa-mir-3146, hsa-mir-3150a, hsa-mir-3151, hsa-mir-3153, hsa-mir-3154, hsa-mir-3155a, hsa-mir-3157, hsa-mir-3158-1, hsa-mir-3160-1, hsa-mir-3161, hsa-mir-3162,
hsa-mir-3163, hsa-mir-3164, hsa-mir-3165, hsa-mir-3170, hsa-mir-3173, hsa-mir-3176, hsa-mir-3177, hsa-mir-3178, hsa-mir-3179-1, hsa-mir-3179-4, hsa-mir-3181, hsa-mir-3182, hsa-mir-3183, hsa-mir-3191, hsa-mir-3193, hsa-mir-3194, hsa-mir-3198-1, hsa-mir-3199-2, hsa-mir-32, hsa-mir-3200, hsa-mir-320a, hsa-mir-320b-2, hsa-mir-324, hsa-mir-326, hsa-mir-335,
hsa-mir-339, hsa-mir-33a, hsa-mir-33b, hsa-mir-340, hsa-mir-345, hsa-mir-346, hsa-mir-34b, hsa-mir-34c, hsa-mir-3605, hsa-mir-3607, hsa-mir-3609, hsa-mir-3610, hsa-mir-3611, hsa-mir-3612, hsa-mir-3613, hsa-mir-3614, hsa-mir-3615, hsa-mir-3616, hsa-mir-3618, hsa-mir-362, hsa-mir-3620, hsa-mir-3621, hsa-mir-3651, hsa-mir-3652, hsa-mir-3653,
hsa-mir-3654, hsa-mir-3655, hsa-mir-3656, hsa-mir-3657, hsa-mir-3658, hsa-mir-365a, hsa-mir-365b, hsa-mir-3662, hsa-mir-3666, hsa-mir-3677, hsa-mir-3679, hsa-mir-3680-1, hsa-mir-3680-2, hsa-mir-3682, hsa-mir-3684, hsa-mir-3688-2, hsa-mir-3691, hsa-mir-3692, hsa-mir-375, hsa-mir-378a, hsa-mir-378d-2, hsa-mir-378e, hsa-mir-378g, hsa-mir-378j, hsa-mir-3907,
hsa-mir-3909, hsa-mir-3912, hsa-mir-3914-2, hsa-mir-3916, hsa-mir-3917, hsa-mir-3920, hsa-mir-3922, hsa-mir-3926-1, hsa-mir-3929, hsa-mir-3935, hsa-mir-3936, hsa-mir-3938, hsa-mir-3939, hsa-mir-3941, hsa-mir-3942, hsa-mir-3943, hsa-mir-3944, hsa-mir-3960, hsa-mir-3973, hsa-mir-3975, hsa-mir-3978, hsa-mir-423, hsa-mir-424, hsa-mir-425, hsa-mir-4254,
hsa-mir-4257, hsa-mir-4259, hsa-mir-4263, hsa-mir-4274, hsa-mir-4281, hsa-mir-4285, hsa-mir-4287, hsa-mir-4292, hsa-mir-4295, hsa-mir-4296, hsa-mir-4297, hsa-mir-4301, hsa-mir-4306, hsa-mir-4308, hsa-mir-4312, hsa-mir-4315-1, hsa-mir-4315-2, hsa-mir-4317, hsa-mir-4320, hsa-mir-4323, hsa-mir-4326, hsa-mir-4329, hsa-mir-4420, hsa-mir-4422, hsa-mir-4424,
hsa-mir-4427, hsa-mir-4428, hsa-mir-4434, hsa-mir-4436b-2, hsa-mir-4438, hsa-mir-4439, hsa-mir-4444-1, hsa-mir-4447, hsa-mir-4448, hsa-mir-4449, hsa-mir-4451, hsa-mir-4452, hsa-mir-4453, hsa-mir-4458, hsa-mir-4459, hsa-mir-4467, hsa-mir-4469, hsa-mir-4470, hsa-mir-4476, hsa-mir-4479, hsa-mir-4480, hsa-mir-4482, hsa-mir-4485, hsa-mir-4489, hsa-mir-4498,
hsa-mir-4499, hsa-mir-449a, hsa-mir-449b, hsa-mir-449c, hsa-mir-4503, hsa-mir-4504, hsa-mir-450a-1, hsa-mir-450a-2, hsa-mir-450b, hsa-mir-4511, hsa-mir-4512, hsa-mir-4515, hsa-mir-4517, hsa-mir-4519, hsa-mir-452, hsa-mir-4523, hsa-mir-4525, hsa-mir-4526, hsa-mir-4534, hsa-mir-4535, hsa-mir-454, hsa-mir-4540, hsa-mir-4632, hsa-mir-4633, hsa-mir-4634,
hsa-mir-4635, hsa-mir-4636, hsa-mir-4637, hsa-mir-4639, hsa-mir-4640, hsa-mir-4641, hsa-mir-4642, hsa-mir-4644, hsa-mir-4646, hsa-mir-4647, hsa-mir-4648, hsa-mir-4649, hsa-mir-4651, hsa-mir-4653, hsa-mir-4654, hsa-mir-4655, hsa-mir-4657, hsa-mir-4658, hsa-mir-4659a, hsa-mir-4663, hsa-mir-4664, hsa-mir-4665, hsa-mir-4666a, hsa-mir-4667, hsa-mir-4668,
hsa-mir-4669, hsa-mir-4671, hsa-mir-4672, hsa-mir-4673, hsa-mir-4676, hsa-mir-4680, hsa-mir-4681, hsa-mir-4684, hsa-mir-4685, hsa-mir-4687, hsa-mir-4688, hsa-mir-4690, hsa-mir-4691, hsa-mir-4695, hsa-mir-4696, hsa-mir-4698, hsa-mir-4699, hsa-mir-4700, hsa-mir-4701, hsa-mir-4706, hsa-mir-4707, hsa-mir-4709, hsa-mir-4713, hsa-mir-4715, hsa-mir-4720,
hsa-mir-4721, hsa-mir-4722, hsa-mir-4723, hsa-mir-4724, hsa-mir-4725, hsa-mir-4727, hsa-mir-4729, hsa-mir-4730, hsa-mir-4731, hsa-mir-4733, hsa-mir-4735, hsa-mir-4738, hsa-mir-4741, hsa-mir-4742, hsa-mir-4744, hsa-mir-4745, hsa-mir-4747, hsa-mir-4748, hsa-mir-4749, hsa-mir-4750, hsa-mir-4751, hsa-mir-4753, hsa-mir-4755, hsa-mir-4758, hsa-mir-4761,
hsa-mir-4762, hsa-mir-4764, hsa-mir-4765, hsa-mir-4766, hsa-mir-4768, hsa-mir-4769, hsa-mir-4771-2, hsa-mir-4774, hsa-mir-4775, hsa-mir-4777, hsa-mir-4779, hsa-mir-4782, hsa-mir-4784, hsa-mir-4785, hsa-mir-4786, hsa-mir-4787, hsa-mir-4795, hsa-mir-4797, hsa-mir-4798, hsa-mir-4799, hsa-mir-4800, hsa-mir-4802, hsa-mir-4803, hsa-mir-4804, hsa-mir-484,
hsa-mir-486-1, hsa-mir-488, hsa-mir-489, hsa-mir-491, hsa-mir-4999, hsa-mir-499a, hsa-mir-5000, hsa-mir-5001, hsa-mir-5003, hsa-mir-5006, hsa-mir-5008, hsa-mir-5009, hsa-mir-500a, hsa-mir-500b, hsa-mir-501, hsa-mir-5010, hsa-mir-502, hsa-mir-503, hsa-mir-504, hsa-mir-5047, hsa-mir-5088, hsa-mir-5089, hsa-mir-5090, hsa-mir-5091, hsa-mir-5092,
hsa-mir-5094, hsa-mir-5095, hsa-mir-5096, hsa-mir-5189, hsa-mir-5190, hsa-mir-5191, hsa-mir-5192, hsa-mir-5194, hsa-mir-532, hsa-mir-542, hsa-mir-544b, hsa-mir-548a-3, hsa-mir-548aa-2, hsa-mir-548ac, hsa-mir-548al, hsa-mir-548an, hsa-mir-548ao, hsa-mir-548aq, hsa-mir-548ar, hsa-mir-548as, hsa-mir-548at, hsa-mir-548au, hsa-mir-548av, hsa-mir-548aw, hsa-mir-548ax,
hsa-mir-548b, hsa-mir-548c, hsa-mir-548d-1, hsa-mir-548e, hsa-mir-548h-1, hsa-mir-548h-3, hsa-mir-548j, hsa-mir-548k, hsa-mir-548l, hsa-mir-548n, hsa-mir-548o-2, hsa-mir-548s, hsa-mir-548t, hsa-mir-548w, hsa-mir-550a-1, hsa-mir-550a-2, hsa-mir-550a-3, hsa-mir-551a, hsa-mir-551b, hsa-mir-553, hsa-mir-554, hsa-mir-555, hsa-mir-556, hsa-mir-5572, hsa-mir-5579,
hsa-mir-558, hsa-mir-5581, hsa-mir-5582, hsa-mir-5584, hsa-mir-5585, hsa-mir-5586, hsa-mir-5587, hsa-mir-559, hsa-mir-561, hsa-mir-562, hsa-mir-564, hsa-mir-566, hsa-mir-567, hsa-mir-5682, hsa-mir-5687, hsa-mir-5688, hsa-mir-569, hsa-mir-5690, hsa-mir-5691, hsa-mir-5695, hsa-mir-5697, hsa-mir-5699, hsa-mir-5706, hsa-mir-574, hsa-mir-575,
hsa-mir-576, hsa-mir-577, hsa-mir-578, hsa-mir-5787, hsa-mir-579, hsa-mir-580, hsa-mir-581, hsa-mir-582, hsa-mir-583, hsa-mir-585, hsa-mir-586, hsa-mir-588, hsa-mir-589, hsa-mir-590, hsa-mir-591, hsa-mir-592, hsa-mir-593, hsa-mir-595, hsa-mir-597, hsa-mir-600, hsa-mir-601, hsa-mir-603, hsa-mir-605, hsa-mir-607, hsa-mir-6070,
hsa-mir-6075, hsa-mir-6079, hsa-mir-608, hsa-mir-6081, hsa-mir-6084, hsa-mir-6086, hsa-mir-609, hsa-mir-611, hsa-mir-612, hsa-mir-6124, hsa-mir-6125, hsa-mir-613, hsa-mir-6132, hsa-mir-614, hsa-mir-6165, hsa-mir-617, hsa-mir-618, hsa-mir-619, hsa-mir-620, hsa-mir-621, hsa-mir-623, hsa-mir-624, hsa-mir-625, hsa-mir-626, hsa-mir-627,
hsa-mir-628, hsa-mir-629, hsa-mir-630, hsa-mir-632, hsa-mir-634, hsa-mir-635, hsa-mir-636, hsa-mir-637, hsa-mir-638, hsa-mir-640, hsa-mir-641, hsa-mir-643, hsa-mir-644a, hsa-mir-647, hsa-mir-648, hsa-mir-6501, hsa-mir-6502, hsa-mir-6504, hsa-mir-6505, hsa-mir-6506, hsa-mir-6508, hsa-mir-6509, hsa-mir-6511a-1, hsa-mir-6511b-1, hsa-mir-6511b-2,
hsa-mir-6512, hsa-mir-6513, hsa-mir-6514, hsa-mir-6515, hsa-mir-6516, hsa-mir-652, hsa-mir-653, hsa-mir-658, hsa-mir-659, hsa-mir-660, hsa-mir-663a, hsa-mir-664a, hsa-mir-664b, hsa-mir-671, hsa-mir-6717, hsa-mir-6726, hsa-mir-6727, hsa-mir-6728, hsa-mir-6729, hsa-mir-6730, hsa-mir-6731, hsa-mir-6732, hsa-mir-6733, hsa-mir-6734, hsa-mir-6735,
hsa-mir-6736, hsa-mir-6737, hsa-mir-6738, hsa-mir-6739, hsa-mir-6740, hsa-mir-6741, hsa-mir-6742, hsa-mir-6743, hsa-mir-6745, hsa-mir-6746, hsa-mir-6748, hsa-mir-6749, hsa-mir-6750, hsa-mir-6751, hsa-mir-6753, hsa-mir-6754, hsa-mir-6755, hsa-mir-6756, hsa-mir-6758, hsa-mir-6759, hsa-mir-676, hsa-mir-6761, hsa-mir-6762, hsa-mir-6764, hsa-mir-6765,
hsa-mir-6766, hsa-mir-6767, hsa-mir-6768, hsa-mir-6769a, hsa-mir-6770-1, hsa-mir-6770-3, hsa-mir-6771, hsa-mir-6772, hsa-mir-6773, hsa-mir-6774, hsa-mir-6775, hsa-mir-6776, hsa-mir-6777, hsa-mir-6778, hsa-mir-6779, hsa-mir-6780a, hsa-mir-6781, hsa-mir-6782, hsa-mir-6783, hsa-mir-6784, hsa-mir-6786, hsa-mir-6787, hsa-mir-6789, hsa-mir-6790, hsa-mir-6792,
hsa-mir-6793, hsa-mir-6794, hsa-mir-6795, hsa-mir-6796, hsa-mir-6797, hsa-mir-6799, hsa-mir-6800, hsa-mir-6801, hsa-mir-6802, hsa-mir-6803, hsa-mir-6804, hsa-mir-6805, hsa-mir-6806, hsa-mir-6807, hsa-mir-6808, hsa-mir-6810, hsa-mir-6811, hsa-mir-6812, hsa-mir-6813, hsa-mir-6815, hsa-mir-6816, hsa-mir-6817, hsa-mir-6818, hsa-mir-6819, hsa-mir-6820,
hsa-mir-6821, hsa-mir-6822, hsa-mir-6823, hsa-mir-6824, hsa-mir-6825, hsa-mir-6826, hsa-mir-6827, hsa-mir-6828, hsa-mir-6829, hsa-mir-6830, hsa-mir-6831, hsa-mir-6832, hsa-mir-6835, hsa-mir-6836, hsa-mir-6837, hsa-mir-6838, hsa-mir-6839, hsa-mir-6840, hsa-mir-6841, hsa-mir-6842, hsa-mir-6843, hsa-mir-6844, hsa-mir-6845, hsa-mir-6846, hsa-mir-6847,
hsa-mir-6848, hsa-mir-6849, hsa-mir-6850, hsa-mir-6851, hsa-mir-6852, hsa-mir-6853, hsa-mir-6854, hsa-mir-6855, hsa-mir-6856, hsa-mir-6857, hsa-mir-6858, hsa-mir-6859-1, hsa-mir-6859-3, hsa-mir-6860, hsa-mir-6861, hsa-mir-6862-1, hsa-mir-6862-2, hsa-mir-6864, hsa-mir-6865, hsa-mir-6866, hsa-mir-6867, hsa-mir-6868, hsa-mir-6869, hsa-mir-6870, hsa-mir-6871,
hsa-mir-6874, hsa-mir-6875, hsa-mir-6876, hsa-mir-6877, hsa-mir-6879, hsa-mir-6880, hsa-mir-6881, hsa-mir-6882, hsa-mir-6883, hsa-mir-6885, hsa-mir-6888, hsa-mir-6889, hsa-mir-6890, hsa-mir-6891, hsa-mir-6892, hsa-mir-6893, hsa-mir-6894, hsa-mir-6895, hsa-mir-7-1, hsa-mir-7-2, hsa-mir-708, hsa-mir-7106, hsa-mir-7107, hsa-mir-7108, hsa-mir-7109,
hsa-mir-7110, hsa-mir-7111, hsa-mir-7113, hsa-mir-7114, hsa-mir-7150, hsa-mir-7152, hsa-mir-7156, hsa-mir-7157, hsa-mir-7161, hsa-mir-744, hsa-mir-760, hsa-mir-761, hsa-mir-762, hsa-mir-7641-2, hsa-mir-765, hsa-mir-766, hsa-mir-769, hsa-mir-7704, hsa-mir-7705, hsa-mir-7706, hsa-mir-7843, hsa-mir-7844, hsa-mir-7851, hsa-mir-7853, hsa-mir-7854,
hsa-mir-7855, hsa-mir-7856, hsa-mir-7974, hsa-mir-7976, hsa-mir-7978, hsa-mir-8055, hsa-mir-8057, hsa-mir-8058, hsa-mir-8063, hsa-mir-8064, hsa-mir-8066, hsa-mir-8072, hsa-mir-8073, hsa-mir-8075, hsa-mir-8077, hsa-mir-8085, hsa-mir-8086, hsa-mir-8485, hsa-mir-873, hsa-mir-876, hsa-mir-877, hsa-mir-885, hsa-mir-887, hsa-mir-921, hsa-mir-922,
hsa-mir-92a-1, hsa-mir-92b, hsa-mir-93, hsa-mir-933, hsa-mir-937, hsa-mir-939, hsa-mir-940, hsa-mir-941-1, hsa-mir-941-2, hsa-mir-941-3, hsa-mir-941-4, hsa-mir-941-5, hsa-mir-943, hsa-mir-95, hsa-mir-99b
